Disease: cholecystolithiasis
Species: Mus musculus
Database: Alliance of Genome Resources disease annotations
Description: Presence or formation of GALLSTONES in the GALLBLADDER.
Identifier: DOID:11151
Parent terms: is a cholelithiasis
Child terms with annotated genes: Gallstones (3)
Evidence codes: IEA electronic annotation

Associated genes (2):
- Pla2g2a (phospholipase A2, group IIA (platelets, synovial fluid)): implicated via orthology, IEA based on PLA2G2A (Hsa)
- Ugt1a1 (UDP glucuronosyltransferase 1 family, polypeptide A1): implicated via orthology, IEA based on UGT1A1 (Hsa)

Further genes annotated to more specific terms (3):
- Abcb4 (ATP-binding cassette, sub-family B member 4)
- Pot1a (protection of telomeres 1A)
- Pot1b (protection of telomeres 1B)
